Organism: Homo sapiens
Source: CellMarker 2.0
Tissue: Small intestine
Condition: normal

Marker genes (48):
- ABCA7 (ATP binding cassette subfamily A member 7): single-cell sequencing (PMID 29802404)
- ADAMTS16 (ADAM metallopeptidase with thrombospondin type 1 motif 16): single-cell sequencing (PMID 29802404)
- AMER3 (APC membrane recruitment protein 3): single-cell sequencing (PMID 29802404)
- BANK1 (B cell scaffold protein with ankyrin repeats 1): single-cell sequencing (PMID 29802404)
- BCAM (basal cell adhesion molecule (Lutheran blood group)): single-cell sequencing (PMID 29802404)
- C10orf126 (chromosome 10 open reading frame 126): single-cell sequencing (PMID 29802404)
- C12orf71 (chromosome 12 open reading frame 71): single-cell sequencing (PMID 29802404)
- CACNB4 (calcium voltage-gated channel auxiliary subunit beta 4): single-cell sequencing (PMID 29802404)
- CC2D2A (coiled-coil and C2 domain containing 2A): single-cell sequencing (PMID 29802404)
- CCDC146 (coiled-coil domain containing 146): single-cell sequencing (PMID 29802404)
- CHD5 (chromodomain helicase DNA binding protein 5): single-cell sequencing (PMID 29802404)
- CHM (CHM Rab escort protein): single-cell sequencing (PMID 29802404)
- CIP2A (cellular inhibitor of PP2A): reported as KIAA1524; single-cell sequencing (PMID 29802404)
- COL9A3 (collagen type IX alpha 3 chain): single-cell sequencing (PMID 29802404)
- CSN2 (casein beta): single-cell sequencing (PMID 29802404)
- EPHA10 (EPH receptor A10): single-cell sequencing (PMID 29802404)
- EVC2 (EvC ciliary complex subunit 2): single-cell sequencing (PMID 29802404)
- EZH1 (enhancer of zeste 1 polycomb repressive complex 2 subunit): single-cell sequencing (PMID 29802404)
- FADS6 (fatty acid desaturase 6): single-cell sequencing (PMID 29802404)
- FOXD2 (forkhead box D2): single-cell sequencing (PMID 29802404)
- GABRB2 (gamma-aminobutyric acid type A receptor subunit beta2): single-cell sequencing (PMID 29802404)
- GAD2 (glutamate decarboxylase 2): single-cell sequencing (PMID 29802404)
- GLIS3 (GLIS family zinc finger 3): single-cell sequencing (PMID 29802404)
- GNAO1 (G protein subunit alpha o1): single-cell sequencing (PMID 29802404)
- H1-10-AS1 (H1-10 antisense RNA 1): reported as H1FX-AS1; single-cell sequencing (PMID 29802404)
- HCN1 (hyperpolarization activated cyclic nucleotide gated potassium channel 1): single-cell sequencing (PMID 29802404)
- HTR1D (5-hydroxytryptamine receptor 1D): single-cell sequencing (PMID 29802404)
- KCNQ2 (potassium voltage-gated channel subfamily Q member 2): single-cell sequencing (PMID 29802404)
- KCNT2 (potassium sodium-activated channel subfamily T member 2): single-cell sequencing (PMID 29802404)
- KIF1A (kinesin family member 1A): single-cell sequencing (PMID 29802404)
- LAMA1 (laminin subunit alpha 1): single-cell sequencing (PMID 29802404)
- LHX9 (LIM homeobox 9): single-cell sequencing (PMID 29802404)
- LINC02903 (long independently transcribed non-coding RNA 2903): reported as C7orf66; single-cell sequencing (PMID 29802404)
- MX1 (MX dynamin like GTPase 1): single-cell sequencing (PMID 29802404)
- OGFRL1 (opioid growth factor receptor like 1): single-cell sequencing (PMID 29802404)
- OR4N3P (olfactory receptor family 4 subfamily N member 3 pseudogene): single-cell sequencing (PMID 29802404)
- POU2AF1 (POU class 2 homeobox associating factor 1): single-cell sequencing (PMID 29802404)
- PTPN13 (protein tyrosine phosphatase non-receptor type 13): single-cell sequencing (PMID 29802404)
- RASAL2-AS1 (RASAL2 antisense RNA 1): single-cell sequencing (PMID 29802404)
- SRPX2 (sushi repeat containing protein X-linked 2): single-cell sequencing (PMID 29802404)
- SV2B (synaptic vesicle glycoprotein 2B): single-cell sequencing (PMID 29802404)
- SYT16 (synaptotagmin 16): single-cell sequencing (PMID 29802404)
- TBC1D22A-AS1 (TBC1D22A antisense RNA 1): single-cell sequencing (PMID 29802404)
- TCEANC2 (transcription elongation factor A N-terminal and central domain containing 2): single-cell sequencing (PMID 29802404)
- TMEM201 (transmembrane protein 201): single-cell sequencing (PMID 29802404)
- ZNF23 (zinc finger protein 23): single-cell sequencing (PMID 29802404)
- ZNF385B (zinc finger protein 385B): single-cell sequencing (PMID 29802404)
- ZNF662 (zinc finger protein 662): single-cell sequencing (PMID 29802404)

Cell type: Secretory progenitor cell, Small intestine
Papers: Tracing the temporal-spatial transcriptome landscapes of the human fetal digestive tract using single-cell RNA-sequencing. Nature cell biology 2018 (PMID 29802404)
